Organism: Homo sapiens
Source: Harmonizome dataset DisGeNET Gene-Disease Associations
Set type: disease
Association: gene-disease associations curated from genetic association studies
Measurement: genetic association by data aggregation from genome-wide association and other genetic association studies

Genes (429):
ABCB1, ABCC4, ABO, ACAT1, ACCS, ACE, ACSS2, ADAM11, ADIPOQ, ADIPOR1, AFAP1L1, AHSA1, AHSG, AIMP2, AKIRIN2, AKT1, ALB, ALCAM, ALDH1A1, ALDH2, ALDH7A1, ALDOB, ALOX12, ALOX15, ALOX5AP,
ANXA1, APBB3, APC, APEX1, APOE, AR, AREG, ARID3A, ARSA, ASAH1, ASCL2, ASNS, ATAD1, ATM, AZIN2, BAGE4, BAK1, BCL10, BCL2, BCL2L1, BIRC5, BLM, BMP1, BMP2, BMP4,
BMPR1A, BMPR1B, BMPR2, BPIFB6, BRAF, BRCA2, BRMS1, BUB1, C2orf68, CA9, CALCR, CALR, CASP10, CASP8, CASP9, CASR, CCBE1, CCDC88A, CCHCR1, CCL20, CCL22, CCND1, CCRL2, CD274, CD44,
CDKN1A, CDKN1B, CDKN2A, CDX2, CEACAM3, CEACAM5, CEACAM7, CERS4, CERS5, CHD4, CHD5, CHI3L1, CHPT1, CIB1, CIP2A, CLCA1, CLEC4D, CLPTM1L, COASY, COIL, COL11A2, COMT, CORO7, CRIPTO, CRK,
CRP, CTNNB1, CXCL12, CXCL16, CXCL8, CXCR1, CXCR2, CXCR4, CYBB, CYP17A1, CYP19A1, CYP1A1, CYP1A2, CYP2A6, CYP2E1, DCC, DCLK1, DCTN6, DEK, DHCR24, DHDDS, DLC1, DNAJC12, DPP4, DPYD,
DUOX2, DUSP1, DYNLL2, EGF, EGFR, EIF1, EIF2AK1, EIF4E, EIF5, EIF6, EMD, EPAS1, EPCAM, EPHA1, EPHA4, EPHB2, ERBB2, ERBB3, ERCC1, ERCC2, ETV4, EXT1, EZR, FAP, FGF8,
FGFR2, FH, FJX1, FLT1, FOLH1, FOS, FOXP3, GADL1, GDF10, GGH, GJA1, GMNN, GPX2, GPX3, GRAP2, GREM1, GSTM1, GSTM2, GSTP1, GSTT1, H2AX, HGF, HIF1A, HLA-DQB1, HMGB1,
HMGCS2, HOMER2, HPGDS, HRAS, HSD17B2, HSPA5, IDO1, IFI27, IFNG, IFNGR1, IFNGR2, IGF1, IL13, IL15, IL17A, IL17F, IL1B, IL23R, IL6, INTU, IQGAP2, IRF2, IRF3, IRF6, IRF8,
JAK1, KDR, KIR2DS2, KIR2DS4, KIR2DS5, KIT, KLF5, KRAS, KRT20, LARS1, LCN2, LEP, LGR5, LOC285423, LOX, MACC1, MAGEA3, MAGEB6, MAGED4B, MAPK1, MAPK14, MAPK3, MAPK8, MARCHF11, MCC,
MET, MGMT, MIB1, MICA, MKI67, MLH1, MMP11, MMP2, MMP7, MMP9, MRC1, MRE11, MSH2, MSH3, MSH6, MSR1, MSRB1, MTDH, MTHFR, MUC2, MUC6, MUTYH, MYRF, NARS1, NAT1,
NAT2, NDRG1, NFKB1, NLRP1, NME1, NOD2, NPY, NRAS, NRP1, OGG1, PARP1, PCDHB3, PCK2, PDCD1, PDCD1LG2, PDE4A, PDGFRB, PDK1, PEAK1, PIK3CA, PIK3CB, PIK3CD, PIK3CG, PIM3, PLA2G15,
PLA2G4A, PLG, PLK1, PMS1, PMS2, PNPLA2, POLDIP2, POU5F1, PPARD, PPARG, PPARGC1A, PPP1R13L, PPP1R16B, PPP1R2C, PRDX1, PRKAG2, PROM1, PSG2, PSMB8, PSMD9, PTEN, PTGER2, PTGS1, PTGS2, PTPA,
PTPN4, PTPRF, QPCT, RAB11B, RAB1A, RAB5C, RAD18, RAD50, RAD51, RAN, RAPGEF3, RAPH1, RBM4, RBP1, RCC2, REG4, RENBP, RNF19A, ROCK1, RPS6KA1, RPS6KA2, RRM1, RUNDC3A, RUNX3, SAGE1,
SATB1, SCG3, SCO2, SELENOF, SELENON, SEPTIN9, SERPINB5, SERPINE1, SERPINF1, SESN2, SETD2, SGSM3, SIRT1, SIRT7, SLC12A9, SLC2A1, SLC6A4, SLC6A8, SLCO1B1, SMAD2, SMAD3, SMAD4, SMAD7, SMO, SMOX,
SMUG1, SOD2, SOX2, SPAAR, SPARC, SPNS1, SRA1, STAR, STARD13, STAT2, STAT3, STAT4, STAT6, STC2, STK11, STOML2, SYTL2, TAFAZZIN, TAS2R16, TBC1D9, TCF21, TCF4, TCF7L2, TCN1, TDG,
TENM4, TERT, TFF3, TGFB1, THSD7A, TICAM2, TIMM8A, TIMP2, TKT, TKTL1, TLR2, TLR3, TLR4, TMBIM6, TMED7, TMED7-TICAM2, TNF, TNFRSF1B, TP53, TP53BP1, TRG, TSC1, TSC2, TXNDC5, TXNRD1,
TXNRD2, TXNRD3, TYK2, TYMP, TYMS, UBC, UBE2C, UCHL5, UCP2, UGT1A1, UMPS, VDR, VEGFA, VEGFC, VIM, VKORC1, WNT3, XIAP, XK, XPA, XPC, XRCC1, XRCC2, XRCC3, XRCC6,
YAP1, YBX1, ZBTB7A, ZNRD2

Gene set: Rectal Carcinoma
Link: https://www.disgenet.org/browser/0/1/0/C0007113
